Set: Ovarian low malignant potential tumor
Species: Homo sapiens
Database: Enrichr library Rare Diseases GeneRIF ARCHS4 Predictions
Set type: genes associated with a disease
Resource: https://www.ncbi.nlm.nih.gov/gene/about-generif

Genes (200):
ABCC1, ACTN1, ACTN4, ADAM15, ADRM1, AHCY, AKT1, AKT1S1, ALYREF, ANKRD52, ANLN, APH1A, ARHGAP11A, ATAD2, ATAD3A, BCL9L, BLTP2, BUB1B, CALR, CANT1, CAPN1, CAPN2, CAPNS1, CCNF, CCT5,
CD151, CDC20, CDC6, CDCA5, CDCA8, CEP55, CERS2, CHPF2, CLUH, CNOT12, CSE1L, CTNNA1, DDX54, DHX37, DYNC2I2, E2F1, ECT2, EIF3B, EIF4G1, EIF4H, EIF5A, ERF, ESPL1, ETF1, EXT2,
FAM120A, FANCI, FLII, FLNA, FLNB, FOXM1, G3BP1, GALNT2, GANAB, GATAD2A, GCN1, GIPC1, HDGF, HDLBP, HNRNPF, HNRNPL, HNRNPUL1, ICMT, INCENP, IPO4, IQGAP3, IRAK1, ISY1-RAB43, ITGA3, ITGB5,
ITPR3, JPT2, JUP, KIF11, KIF20A, KIF23, KIF2C, KIF4A, KIFC1, KLF16, LAMP1, LASP1, LMNA, LMNB2, LRRC59, MCM3, MCM4, MCM7, MELK, MMP14, MOGS, MYBBP1A, MYBL2, MYH9, MYO1C,
MYOF, NACC1, NCAPD2, NCAPG2, NDST1, NECTIN2, NHSL3, NIBAN2, NOP9, NPLOC4, NUP188, P4HB, PCNX3, PDIA3, PDIA4, PDIA6, PES1, PHRF1, PIEZO1, PIP5K1A, PKM, PLCB3, PLK1, PLXNB2, POLD1,
PPIF, PRC1, PSMD2, PSMD3, PTBP1, PVR, PXN, RAB1B, RAB35, RACGAP1, RAD23B, RANGAP1, RARG, RCC1, RCC2, RFWD3, RPN1, RPS6KA4, RRBP1, RRM2, S100A11, SACK1D, SACK1H, SBNO2, SDC1,
SDC4, SDF4, SEC16A, SEC61A1, SERINC2, SHC1, SHCBP1, SLC1A5, SLC25A10, SLC39A1, SLC39A7, SLC4A2, SLC7A1, SMARCD2, SMG5, SMPD4, SNRPB, SNX33, SPAG5, STEAP3, STIP1, SUPT6H, SURF4, SZRD1, TCF19,
TFDP1, TK1, TKT, TMED9, TMEM185B, TNFRSF12A, TOP2A, TPD52L2, TPM4, TPX2, TRAF7, TRIM25, TRIM28, TRIP6, TUBB4B, TUBB6, U2AF2, UBE2Z, UPF1, VANGL1, VARS1, VCP, WDR1, WDR5, ZDHHC5
